Megalopyge opercularis: curated Gene Ontology annotations
Source: UniProt-GOA
Evidence codes: EXP inferred from experiment

extracellular region (cellular component, GO:0005576)
- P0DXW6 (U-megalopygitoxin(4)-Mo5): located in, EXP PMID:37428925
- P0DXX0 (U-megalopygitoxin(3)-Mo3): located in, EXP PMID:37428925
- P0DXW8 (U-megalopygitoxin(9)-Mo13): located in, EXP PMID:37428925
- P0DXW5 (U-megalopygitoxin(3)-Mo4): located in, EXP PMID:37428925
- P0DXW7 (U-megalopygitoxin(2)-Mo9): located in, EXP PMID:37428925
- P0DXW9 (U-megalopygitoxin(11)-Mo28): located in, EXP PMID:37428925
- P0DXW3 (U-megalopygitoxin(1)-Mo1): located in, EXP PMID:37428925
- P0DXX2 (U-megalopygitoxin(8)-Mo12): located in, EXP PMID:37428925
- P0DXX1 (U-megalopygitoxin(8)-Mo15): located in, EXP PMID:37428925
- P0DXW4 (U-megalopygitoxin(2)-Mo2): located in, EXP PMID:37428925
